Photodynamic therapy-induced unfolded protein response
Homo sapiens, miEAA, miRPathDB WikiPathways mature

microRNAs (31):
hsa-miR-5000-5p, hsa-miR-96-5p, hsa-miR-581, hsa-miR-200c-3p, hsa-miR-6716-3p, hsa-miR-543, hsa-miR-584-3p, hsa-miR-181b-5p, hsa-miR-6874-3p, hsa-miR-5579-5p, hsa-miR-24-3p, hsa-miR-429, hsa-miR-3664-3p, hsa-miR-214-3p, hsa-miR-5692a, hsa-miR-199a-5p, hsa-miR-4277, hsa-miR-16-5p, hsa-miR-148b-5p, hsa-miR-142-5p, hsa-miR-376a-5p, hsa-miR-1909-3p, hsa-miR-30a-3p, hsa-miR-494-3p, hsa-miR-584-5p,
hsa-miR-3713, hsa-miR-4518, hsa-miR-1266-5p, hsa-miR-105-5p, hsa-miR-1910-5p, hsa-miR-8057
